GO term: G protein-coupled receptor activity involved in regulation of postsynaptic membrane potential
Species: Rattus norvegicus
Database: Gene Ontology annotations
Description: A G protein-coupled receptor activity occurring in the postsynaptic membrane that is part of a GPCR signaling pathway that positively regulates ion channel activity in the postsynaptic membrane.
Identifier: GO:0099530
Synonyms: G-protein coupled receptor activity involved in regulation of postsynaptic membrane potential
Parent terms: is a G protein-coupled receptor activity
Aspect: molecular function
Evidence codes: IBA biological aspect of ancestor; IEA electronic annotation; ISO sequence orthology

Genes annotated directly (4):
- Grid1 (glutamate ionotropic receptor delta type subunit 1): enables, IEA; ISO
- Grm1 (glutamate metabotropic receptor 1): enables, IBA; ISO
- Grm5 (glutamate metabotropic receptor 5): enables, IBA
- Lrrc15 (leucine rich repeat containing 15): enables, ISO
